Organism: Homo sapiens
Source: Enrichr library huMAP
Set type: proteins that physically interact with the named protein or belong to its complex
Resource: http://proteincomplexes.org/

Genes (10):
USP39, HNRNPM, SF3A3, DDX3X, CDC73, SRSF5, HNRNPK, DDX5, PRPF40A, PRPF8

Gene list: DDX17
